Gene set: SNU1033
Species: Homo sapiens
Database: Harmonizome dataset CCLE Cell Line Gene CNV Profiles
Description: cell line derived from large_intestine (Cancer Cell Line Encyclopedia)
Set type: cell line
Association: gene-cell line associations by copy number variation of gene across cell lines
Measurement: copy number variation by microarray

High copy number (138):
- OR13C2 (olfactory receptor family 13 subfamily C member 2)
- PTEN (phosphatase and tensin homolog)
- NEGR1-IT1 (NEGR1 intronic transcript 1)
- OR13C5 (olfactory receptor family 13 subfamily C member 5)
- ECEL1P2 (endothelin converting enzyme like 1 pseudogene 2)
- SLC44A5 (solute carrier family 44 member 5)
- PXDNL (peroxidasin like)
- CPA6 (carboxypeptidase A6)
- LINC00869 (long independently transcribed non-coding RNA 869)
- H2BC18 (H2B clustered histone 18)
- CTAGE15 (CTAGE family member 15)
- OR52B4 (olfactory receptor family 52 subfamily B member 4)
- HERC2P2 (HERC2 pseudogene 2)
- ASCC3 (activating signal cointegrator 1 complex subunit 3)
- SCAPER (S-phase cyclin A associated protein in the ER)
- TCAF1 (TRPM8 channel associated factor 1)
- LRBA (LPS responsive beige-like anchor protein)
- LCE1E (late cornified envelope 1E)
- ANKRD18DP (ankyrin repeat domain 18D, pseudogene)
- MAGI2 (membrane associated guanylate kinase, WW and PDZ domain containing 2)
- LOC440040
- CD36 (CD36 molecule (CD36 blood group))
- CFH (complement factor H)
- LRRIQ3 (leucine rich repeats and IQ motif containing 3)
- MIR558 (microRNA 558)
- CDH10 (cadherin 10)
- LOC401134
- CCDC7 (coiled-coil domain containing 7)
- ALPP (alkaline phosphatase, placental)
- OR51A4 (olfactory receptor family 51 subfamily A member 4)
- BIRC6 (baculoviral IAP repeat containing 6)
- GRID2 (glutamate ionotropic receptor delta type subunit 2)
- POLR1F (RNA polymerase I subunit F)
- MIR3146 (microRNA 3146)
- ZNF804A (zinc finger protein 804A)
- ANKRD20A4P (ankyrin repeat domain 20 family member A4, pseudogene)
- PCDH15 (protocadherin related 15)
- OR5T2 (olfactory receptor family 5 subfamily T member 2)
- LOC441666 (zinc finger protein 91 pseudogene)
- FOXD4L5 (forkhead box D4 like 5)
- CYLC2 (cylicin 2)
- OR5J2 (olfactory receptor family 5 subfamily J member 2)
- MIR550A3 (microRNA 550a-3)
- DPY19L2P3 (DPY19L2 pseudogene 3)
- ZNRF2P2 (zinc and ring finger 2 pseudogene 2)
- MIR4465 (microRNA 4465)
- LOC646762
- OR2T11 (olfactory receptor family 2 subfamily T member 11)
- PRB2 (proline rich protein BstNI subfamily 2)
- RALYL (RALY RNA binding protein like)
- LINC00971 (long independently transcribed non-coding RNA 971)
- OR51A2 (olfactory receptor family 51 subfamily A member 2)
- ERBB4 (erb-b2 receptor tyrosine kinase 4)
- TEC (tec protein tyrosine kinase)
- LMLN (leishmanolysin like peptidase)
- OR7E156P (olfactory receptor family 7 subfamily E member 156 pseudogene)
- OR2T10 (olfactory receptor family 2 subfamily T member 10)
- FOXD4L3 (forkhead box D4 like 3)
- ZNG1E (Zn regulated GTPase metalloprotein activator 1E)
- C1QTNF3-AMACR (C1QTNF3-AMACR readthrough (NMD candidate))
- OR8J3 (olfactory receptor family 8 subfamily J member 3)
- OR8K5 (olfactory receptor family 8 subfamily K member 5)
- OR8H3 (olfactory receptor family 8 subfamily H member 3)
- LRRTM4 (leucine rich repeat transmembrane neuronal 4)
- DRC9 (dynein regulatory complex subunit 9)
- GUSBP1 (GUSB pseudogene 1)
- GOLGA8A (golgin A8 family member A)
- FSTL5 (follistatin like 5)
- ZNF257 (zinc finger protein 257)
- ADAM5 (ADAM metallopeptidase domain 5 (pseudogene))
- LINC01194 (long independently transcribed non-coding RNA 1194)
- EPHA3 (EPH receptor A3)
- ANKS1B (ankyrin repeat and sterile alpha motif domain containing 1B)
- CSMD3 (CUB and Sushi multiple domains 3)
- MIR1233-2 (microRNA 1233-2)
- MIR1233-1 (microRNA 1233-1)
- HCN1 (hyperpolarization activated cyclic nucleotide gated potassium channel 1)
- LOC154761 (family with sequence similarity 115, member C pseudogene)
- LINC01098 (long independently transcribed non-coding RNA 1098)
- CTAGE6 (CTAGE family member 6)
- MTRNR2L5 (MT-RNR2 like 5 (pseudogene))
- AQP7P1 (aquaporin 7 pseudogene 1)
- BRD7P3 (bromodomain containing 7 pseudogene 3)
- SPAG16 (sperm associated antigen 16)
- SLC35F1 (solute carrier family 35 member F1)
- FGF7P6 (fibroblast growth factor 7 pseudogene 6)
- OR5AS1 (olfactory receptor family 5 subfamily AS member 1)
- PTGER4P2-CDK2AP2P2 (PTGER4P2-CDK2AP2P2 readthrough, transcribed pseudogene)
- FAM27B (family with sequence similarity 27 member B)
- OR5F1 (olfactory receptor family 5 subfamily F member 1)
- OR7E5P (olfactory receptor family 7 subfamily E member 5 pseudogene)
- PTPRD (protein tyrosine phosphatase receptor type D)
- CCSER1 (coiled-coil serine rich protein 1)
- TRIM51 (tripartite motif-containing 51)
- OR10AG1 (olfactory receptor family 10 subfamily AG member 1)
- OR5I1 (olfactory receptor family 5 subfamily I member 1)
- OR5W2 (olfactory receptor family 5 subfamily W member 2)
- OR8I2 (olfactory receptor family 8 subfamily I member 2)
- OR8H2 (olfactory receptor family 8 subfamily H member 2)
- PLN (phospholamban)
- FSIP2 (fibrous sheath interacting protein 2)
- TCAF2 (TRPM8 channel associated factor 2)
- GYPB (glycophorin B (MNS blood group))
- LOC642236
- LINC00645 (long independently transcribed non-coding RNA 645)
- GYPE (glycophorin E (MNS blood group))
- ANKRD20A1 (ankyrin repeat domain 20 family member A1)
- LOC550113 (uncharacterized LOC550113)
- SYT14P1 (synaptotagmin 14 pseudogene 1)
- LOC100132352
- FAM74A4 (family with sequence similarity 74 member A4)
- FERD3L (Fer3 like bHLH transcription factor)
- GYPA (glycophorin A (MNS blood group))
- NRXN1 (neurexin 1)
- TWIST1 (twist family bHLH transcription factor 1)
- GALNTL6 (polypeptide N-acetylgalactosaminyltransferase like 6)
- PGM5P2 (phosphoglucomutase 5 pseudogene 2)
- DEFB128 (defensin beta 128)
- TMPRSS11F (transmembrane serine protease 11F)
- DEFB126 (defensin beta 126)
- DEFB127 (defensin beta 127)
- LOC440896
- YTHDC1 (YTH N6-methyladenosine RNA binding protein C1)
- HDAC9 (histone deacetylase 9)
- ARHGEF5 (Rho guanine nucleotide exchange factor 5)
- TMPRSS11E (transmembrane serine protease 11E)
- BMPR2 (bone morphogenetic protein receptor type 2)
- NXPH1 (neurexophilin 1)
- DEFB125 (defensin beta 125)
- SI (sucrase-isomaltase)
- POTED (POTE ankyrin domain family member D)
- DLG1 (discs large MAGUK scaffold protein 1)
- UGT2A3 (UDP glucuronosyltransferase family 2 member A3)
- DPP10 (dipeptidyl peptidase like 10)
- CADM2 (cell adhesion molecule 2)
- CNTN5 (contactin 5)
- UGT2B7 (UDP glucuronosyltransferase family 2 member B7)
- GABRA2 (gamma-aminobutyric acid type A receptor subunit alpha2)

Low copy number (1033):
ART1, LOC284865, EIF4E1B, SLC18A2, DRC7, MTARC1, PPP1R26, LDLRAD4-AS1, SAMD4A, BCL9, SPRYD3, COL18A1-AS2, CPLX2, CITED1, ACTN1, SLC35F3, HAR1A, PIERCE1, SPMIP3, MYO19, MOBP, TRIM9, CES1P2, LINC00934, CKMT2,
RGS3, MRPS2, FAT3, CTRB1, LHX3, SLC38A8, LOC100129534, PEX11G, IP6K3, WDR91, KLC3, VWF, NLGN1, CHST11, MORN1, LINC00523, IGSF8, IGSF9, UVSSA, DNLZ, ZNF275, HLA-DOB, FAAHP1, COPS6, SMIM31,
LOC155060, DOCK2, ALPG, RANGAP1, PKIB, PHF2, PEBP1, HKDC1, HIPK2, TPSB2, SCRN1, DELE1, PCP4, PGS1, QSOX2, LINC01600, CXCR5, BTNL2, CTNNA3, MIR107, BTN2A1, ZC3H18, KIRREL3-AS2, CNPY4, KCNK1,
SNORD68, CCDC57, ZNG1F, CCDC6, STAB2, TRMT2A, ADD3-AS1, PLA2G4D, SIPA1L3, DKFZP434A062, TAF6, LINC00892, LINC00896, SLC27A6, ENDOD1, ZXDC, CARD9, MAEA, MIR4427, FUT6, SMOX, LINC00499, GLT6D1, LOC100128554, TRPM8,
SLC8A1, GALNT15, PIK3R4, RTN4RL1, NCAM1, PDGFB, SYTL5, TKT, CLCNKB, MAGEA12, ZNF827, MATN1-AS1, FRMPD1, KCNK16, CD300LD-AS1, WRN, GALNT6, NLRP11, XPO6, APCDD1, R3HDM1, CD22, TOGARAM2, EFR3B, ST8SIA1,
OLFML2B, DGKI, NPY, TRIB2, ABCC1, CHRNA10, LINC01588, PCARE, GYS2, HMX3, EGFR-AS1, TSHZ2, PPP1R7, MIR4744, AQP4-AS1, CCDC33, CFAP100, ACVRL1, LOC339862, CPB1, FMN1, SLC9C2, CAT, CIITA, CKMT2-AS1,
NOS1AP, MIR3618, SLC16A7, SH3BP5L, KCNJ9, OSBPL7, LMO2, TLR8-AS1, CLSTN2, NME8, LOC148709, CPT1B, EEFSEC, LAMC2, KCNB2, ZDHHC8, ELMO1, MBLAC1, GFRA1, LNX1, CRBN, AIG1, WHRN, LINC00922, CD1D,
TANGO2, LRRTM3, C14orf132, EGFR, ADAMTS9, CDH4, DOP1B, FMNL2, BCAR1, ABCC3, XPNPEP1, CPPED1, HABP2, PLPP4, RPS6KA2-IT1, P2RY2, FAM3B, CPNE7, LOC388849, HAR1B, CHKB-CPT1B, CD300LD, CFAP99, LTBP1, PGCKA1,
SNX29, BCL9L, LINC00466, MIR5196, FARP2, PPIL2, TLR5, TLR8, SSBP3, SLC45A2, RANBP1, SLC9A9, PLCB1, EGF, TAGLN2, C2CD2, PCK1, HSDL2, IGF1R, ITPRIP, SETX, FAM131C, ASIC2, FOXD4L6, MIR1306,
GPSM1, SPC24, GPM6A, DYSF, SPMIP8, SELL, SCAMP5, ZNF385D, DOK7, DOK5, SLC48A1, NOSTRIN, NBPF11, OR3A4P, WDR64, SLC25A1, KIF5A, ACYP2, ADD3, FFAR1, SEMA4D, CEP85L, AK5, PANK1, ST6GALNAC3,
IRF8, PDIA2, ARHGDIG, TDRKH, MIR4420, NIBAN1, PRKCZ, MIR4638, TRIM41, ABHD17A, KLF16, LIG1, C1orf159, RNF223, MAGEA6, AGRN, MGAT5B, OBSCN, PROSER2, CCDC3, ITGA11, STH, GPR146, GPER1, MAPT-IT1,
PPFIA4, ATP6V0E2, ART5, SMAD7, KANSL1-AS1, HK3, UNC5A, TSPAN17, SPMAP2, ZNF618, GRAMD1B, LCE3D, TAF1C, OR2V1, LOC93432, RAPGEF5, GARIN1B, JAML, PGAM5, LDLRAD4, ABCC4, RGS7, PPP6R2, COL24A1, XYLB,
RPS9, PADI1, ANKRD6, MYH9, TUNAR, TMEM63A, SNORD115-14, SNORD115-16, SNORD115-17, SNORD115-21, SNORD115-18, SNORD115-19, SNORD115-15, SNORD115-13, SNORD115-20, CD300LB, ARL15, GPRC5C, CD300A, GPR142, BTBD17, DNAI2, CRPPA-AS1, C9orf152, AUTS2,
DAPK1, FGD2, ALOX5AP, TNFRSF11A, SHC2, CNIH3, TRAK1, FRMD4A, TSPEAR, EGR3, SLAMF1, IDUA, SLC26A1, CHLSN, FGFRL1, SH3BP4, LOC100288123, MIR1909, REXO1, IQCE, SLIT1, CFAP95, CD300E, AFAP1L2, ATXN1,
RAPGEF3, GPR39, FTCDNL1, MTCH1, PLA2G6, LINC01191, CSF1R, CPXM2, PRUNE2, AQP12B, CWH43, PABPN1L, RHBDL3, RASGRP3, LINC02393, LOC100507443, SNAPC4, EGFEM1P, HMGCS2, DGCR8, DGCR5, CLTCL1, HDAC7, CDT1, MYO3B,
CLIC5, HHAT, ABCG8, SPG7, MATN1, SPTBN1, MAGEA11, RASGEF1C, ONECUT2, MIR4472-1, MIR93, CYP2B6, FUT3, PLXND1, TRAPPC2L, HS3ST3B1, APRT, TAFA1, PLEKHH1, AP4M1, BCYRN1, PYGL, NTNG2, KCNK17, SLC35E1,
KLHL29, PACRG-AS1, BMERB1, ADAMTS17, SMARCB1, MAST4, MIR106B, ANK1, B3GAT1-DT, KPLCE, LOC158435, SNTG2, SYNGR1, MYO10, IFITM4P, MFAP3L, UVRAG, MIR548AJ2, CHL1, MIR4673, SERPINF1, RAB20, CACNB4, GRIK1-AS2, EML6,
ARHGAP31, LINC01558, SNAI3-AS1, FBXW4P1, PI16, LRRC8D, SLC6A6, SEPTIN9, ALK, MYT1L, PIGG, PIGZ, EIF2D, E2F3, LINC00654, SGK1, IL1RN, ARHGAP10, PTK2B, CSAG1, LAMA1, CCHCR1, TSPAN9, PTCHD1-AS, AFAP1-AS1,
MIR25, PARVB, ZAR1, SUCLG2, SELP, RGS11, FAM234A, TRIM7, SMYD4, PLCD3, TRIM52, SIK1, OR2H1, LINC01015, AGBL1, FBXO40, IL2RA, TMEM229B, ATP6V0E2-AS1, ZNF862, MIR1-1, CRMA, KANSL1, CDH23, RNASE13,
EXT1, TNXA, CYP21A1P, CYP21A2, FKBPL, ATF6B, ADD2, CST5, ANKLE2, PXMP2, ADAMTS14, LINGO2, AIF1, SNORD84, NFKBIL1, ATP6V1G2, DDX39B, ATP6V1G2-DDX39B, SNORD117, C4B, DXO, WHR1, C4B_2, C4A, MIR1236,
NCR3, TNF, LST1, LTB, LTA, SBF1, LINC00319, DAB1, GOLGA3, TUBB3, MC1R, CENPBD1P, TCF25, DEF8, ADCK1, DYM, NFATC1, IQGAP2, GATA3-AS1, MXI1, ANGPT2, SNORD115-43, SNORD115-29, SNORD115-36, SNORD115-11,
COL23A1, TMEM266, GRIK1, MGC16275, RPL38, SMYD3, CRPPA, HDAC4, KIF19, PCMTD2, POPDC1, MBP, OR2V2, MAPT-AS1, SPPL2C, CARMIL1, B3GAT2, DGKG, PTK2, HECW1, DGKQ, TMEM175, IGFBP7, ATP8B3, CYP27B1,
SYNDIG1, FARS2, IQSEC1, LOC574538, RPL13, HIRA, ABLIM3, NAV2-AS4, RAPGEF1, BCL2L14, SLC38A1, ERG, CTSB, RUSC2, AQP12A, LINC00313, FDFT1, HLA-F-AS1, RNU6-53P, TPSG1, ZMIZ1, STK10, DNAH17, EFHC2, MBOAT1,
NAV2, PDGFRB, FUT5, CBFA2T3, PARP1, WDR27, VIPR2, CES5AP1, AXIN1, CFAP418-AS1, TMEM132C, PLXNA2, ZFYVE28, FBLN2, CACNA1H, AFAP1, TPST2, MCM7, RNF166, PASK, ATP11C, RP1L1, EDA, SULT4A1, MLPH,
PXDC1, ZDHHC8BP, TRMT9B, TMPRSS4, HSPB7, CLCNKA, SMOC2, MGST2, MAS1L, SNORD96A, GALNS, DAAM2, MIR1-1HG, GATA5, SLC8A1-AS1, NOTCH1, SH3PXD2A, FAM135B, RRP12, MIR4646, APOM, LY6G5C, LY6G5B, CSNK2B, GPANK1,
C6orf47, SNORD48, HSPA1B, SKIC2, NEU1, SNORD52, SNHG32, CFB, EHMT2, NELFE, SLC44A4, ZBTB12, C2, VWA7, VARS1, SAPCD1, LY6G6C, LY6G6E, LY6G6D, CLIC1, MPIG6B, DDAH2, LY6G6F, ABHD16A, MSH5-SAPCD1,
MSH5, NALF1, GRM5, RAP1GAP2, AFG3L1P, URAHP, GAS8-AS1, DRC4, PLA2R1, LOC643542, GSG1L, SLC52A3, LOC100506388, IRAK2, CMIP, CALHM1, CALHM2, PDCD11, OSBPL5, MIR3147, CACNA1B, TNXB, SMIM35, NF2, LINC-ROR,
RBM19, LMCD1, SNORD95, RACK1, PSAPL1, GLIS1, POU6F2, ABCG1, SLC6A12, TNR, GRM8, SPOCK2, EPHX1, BIN3, PTTG1IP, GRB10, TRABD2B, AFF2, NDE1, SLC22A23, MIR4724, GNA14, LDLR, LRRC4C, PLA2G4E,
PRSS56, MMP2, APOL2, DTNBP1, KIF1A, COL18A1-AS1, SLC39A11, KRT75, GNAZ, LGI2, TMEM272, TIAM1, PKD1L1, PALM2AKAP2, LIPC, DSCAML1, PRKCH, PRKCE, MYH11, RSPH14, LAPTM5, TMX3, PREP, CLYBL, MAPT,
CARD11, SLC7A2, CD300C, AGER, AGPAT1, PBX2, RNF5, EGFL8, GPSM3, PPT2-EGFL8, PPT2, LOC100507547, PRRT1, ECI2, LOC400620, HSPA1A, BAG6, HSPA1L, LSM2, SNORA38, TBXAS1, TMEM163, ETV6, GATA3, LOC653486,
MCPH1, COG1, SSTR2, VCF1, CPSF4L, LINC02907, TTYH2, MGAT5, SLIT3, ERCC2, DBNDD1, MYO16, NECAB2, FAM107B, LDB2, SCUBE1, MARCHF4, ROBO1, LYRM4, CPNE5, PRR5, OSGIN1, SLC7A1, SVIL, DIP2A,
PIK3R1, CH25H, APOL3, CDC42EP4, TEX56P, CTNND2, SLC14A2, CACNA2D4, PRRC2A, CDKAL1, MTNAP1, NOTCH4, LAMB3, TRPC2, L3MBTL4, UBASH3B, MED26, SNORD109A, SNORD109B, SNORD115-5, SNORD115-9, SNORD115-12, SNORD115-10, NTM, CNTN6,
RGS10, VIPR1, SCARA5, LOC100506085, DGCR6, RORA, FGF13, APOL1, PRDM15, SEMA5B, KIRREL3, ASB9, ARID1B, CCDC88C, RAB36, CNTN4, SGCZ, PRKG1, KDM4C, SOX5, ADAD2, DDX12P, MAML3, COL4A2, GAS7,
DCTD, SCML4, FHIT, SHISA9, NRG3, CGNL1, ANXA11, PRDM16, RAB11FIP4, TTC7B, KCNQ5, SCN5A, GRIK4, MRM2, NUDT1, LINC00469, OPCML, CTDP1, HRH2, MTUS2, KIRREL1, PIR, PNMA5, LRIG1, KIAA1217,
SNX8, KALRN, RNU6-71P, NCAM2, SHB, FOXI1, CLDN5, LINC00895, ENGASE, LINC01630, MAMLD1, PIR-FIGF, DSCAM, RIMBP2, CRHR1, UFD1, MAP2K3, ENTREP2, GP1BB, SEPTIN5, SEPT5-GP1BB, PAX5, MIR4722, APOL4, PRR5-ARHGAP8,
POLE, LOC100507351, MYT1, CSMD1, MIR4316, C22orf39, MRPL40, LGALS3BP, CANT1, TIMP2, CEP295NL, C1QTNF1-AS1, C1QTNF1, IQSEC3, TBX1, MIR3976HG, PKD1L2, SDK2, JARID2, USP36, ANKRD36, COL18A1, FAM149A, ENAH, RPS6KA2,
ADARB2, MIR4761, NEGR1, CTU2, RPH3AL, ITPR1, CHN2, CDC45, LINC00907, EIF3B, MSRA, CAMTA1, MCC, CDH13, ENPP6, PTPRG, KRTAP5-5, CTSD, IFITM10, AJAP1, EIPR1, FAM99B, KRTAP5-6, PTPRN2, SEPTIN14P20,
MIR185, COMT, PIEZO1, SYK, FAM99A, SORCS2, TXNRD2, CYTH1, ZNF185, XG, PLGRKT, PACRG, BCR, WFDC1, H2BW1, BANP, LINC00689, ARVCF, DYNC2I1, FAM167A, LINC01270, KCNG4, BMS1P20, MAD1L1, RTL10,
GNB1L, FARP1, MIR3186, TFDP1, SNHG20, SCARNA16, LOC442497, FOXL3-OT1, MIR4740, TM2D3, VPREB1, MIR676, FAAP100, SPACA5B, SPACA5, ROBO2, TMEM105, LINC00482, BAHCC1, AWAT2, TARS3, FSCN2, ACTG1, ALDH1A3, LINS1,
ASB7, CHMP6, BAIAP2-DT, OR4F15, OTUD6A, OR4F6, EIF4A3, CBX4, CCDC40, MIR4739, ENPP7, FAM20C, SERPIND1, LRRC74BNL, P2RX6, OR4F13P, LOC100507472, POM121L4P, SGSH, TSPAN10, PDE6G, OXLD1, CCDC137, GAA, CARD14,
CBX8, NPLOC4, P2RX6P, SLC7A4, NDUFAF8, TEPSIN, MIR338, MIR1250, MIR657, MIR3065, SNAP29, CRKL, SELENOS, SNRPA1, ENDOV, MIR4730, TAS1R2, MIR4695, ALDH4A1, DGCR6L, MIR1286, RTN4R, MIR301B, MIR130B, TMEM191A,
SLC26A11, ARL16, CBX2, LRRC74B, KLHL22, CEP131, PVALEF, AIFM3
